Organism: Homo sapiens
Source: ChEA3, ENCODE ChIP-seq library
Content: genes bound by the factor in one ENCODE ChIP-seq experiment

Putative targets (1828):
TMEM41B MIR197 RPRM PTP4A2 MYH7B PRSS48 C1QL4 TP53I11 CYP1B1 ARL4A THAP3 EML3 PTX4 MAT2B SLC9A8 UBXN4 ZC3H12C DIAPH1 TRAM1 RPL26L1 SSNA1 COPS8 PCDHGB7 TMF1 TMEM242
CPEB3 CD80 CISH ELAPOR2 SLC48A1 BLOC1S4 PARL YKT6 TMEM201 ASNS SH3GL1 CLU HERC5 FAM47E TACR1 TRAPPC6A AFF3 FSCN1 ZNF3 C2CD5 PBXIP1 PPOX FTSJ3 CENPB PTCD2
EPDR1 CYB561D1 PSME2 BTD LIN7C B3GALNT2 CAND1 OXR1 RIF1 PARM1 RPP14 FAM8A1 CARM1 SCARNA2 XPO5 DGAT1 RNF215 FAM225A ANKRD31 RSAD1 KIF27 DAPK2 MGAT2 PRDM4 SPECC1
BIRC2 ZNHIT6 CAB39L FRS3 SETDB1 TSLIG3C MEAF6 ATG16L1 SCRN3 SRSF8 DHX8 ZNRD2 P2RX4 RHCG RPGR FTO NFU1 EPHB1 FXYD7 IRF9 KCTD6 STARD10 NR6A1 BNIP1 AP2A2
ZCCHC4 EIF2D PPIL4 SLAIN2 DHRS7 MTHFD1L DNMT3A ARV1 MIXL1 INKA2 C2CD4A BTBD18 POLR2J2 ZRANB2 EIF2B5 TEX261 HPD ZNF280B ADORA2B RRP9 CEP135 ODAD3 ATP5MK BARX2 GDPD1
PPA2 CCDC149 MEST RNF7 ARL8B TRAIP CILK1 COA5 FBXL8 NOL9 DOK3 PSMD4 PCDHGA11 GATB NBPF10 KHK CTNNA2 CAB39 ANP32B ATP6V1G2 DCXR PCGF5 AFF1 BACE2 WNK1
YJU2 TMX4 SLC35B4 GPCPD1 PIGC RAB24 PDS5B LHPP BECN1 FAM193B NDUFB10 SPATA17 MND1 MAP2K7 N4BP2 CYRIB AKR1B1 SPEF1 NCKAP1 KCNK5 EIF3G AADAT LRIF1 CPXM1 PCNX1
MRPS30 NABP2 REXO2 PLOD3 DOP1A XYLB FOXB1 CDC37L1 PCDHGA7 CRYBB2P1 PANK2 RPS8 SLC16A1 VPS13D ZNF417 HELQ AGO1 PRDM5 SNX18 MIR3189 ZDHHC1 ABHD3 FKBP3 ZNF697 SCAF8
CEMIP TMEM65 PRR23B PSMD3 EDAR SNORD1C ACOX1 ANKRD18A PTPRK ZNF416 FGFBP2 PCDHB9 TMCO6 FLNB KIAA1143 FTCDNL1 RGS2 TMEM223 TNFRSF21 SEC62 POLH PKHD1 CNPY1 MICAL3 TAF1B
LAMC3 RPSA H4C3 SNORD32A MOB3B E2F2 VPS25 MIR1281 CAGE1 CBLN2 LYPLAL1 FBXO46 TGFBR2 BEND3 PRDM1 PLPP3 FAM131C ALG10 ELOVL3 METAP1 SOCS5 BTBD8 PSMD11 SLC6A6 C1GALT1
CYP4V2 COG2 GGNBP1 PSMB4 FAM225B LCN8 TPTE2P1 SLC24A3 NADK2 PTK2 MYO18A ZNF114 NCOA4 TOX4 NCEH1 ISG20 ALAS1 DYNC2H1 CHD1L PDS5A TP53BP1 GPR160 IFITM2 KIF15 ABHD5
SRSF4 CATSPER4 DDX20 LRRC71 EXT2 P4HA1 ZNF607 MT1DP TTC33 BCL7C DCLRE1B MRFAP1L1 STAMBPL1 FADS1 ERLIN2 ZNHIT2 ADRM1 MB NAT10 ECI1 RAD51D MRPS12 ANKRD39 SLC13A2 SIK1
DNAJC16 CPS1-IT1 TMEM150A SELPLG TOMM6 PDLIM7 NT5C DUSP10 DDOST PEX1 ZDHHC8BP ZNF341 CACNG7 PCDHGA12 NIPA1 SNORA52 RNF141 PIN1 PCNA TRPC2 TMEM272 TAB1 EME2 PSMD6 BRWD3
MRPL11 TBX1 ZBBX HIC1 ANXA7 SLC60A2 PRKAB1 MKS1 FBXW5 SPATA20 RPL26 JUP TOMM20L SNX16 CXCL3 CNIH1 NRG2 KLHL27 CRACR2A ROMO1 SCRN2 NAE1 TNFRSF11A RPS4X SPRYD7
PDCD11 ARIH2 ADD2 IARS1 MZT2B CGB1 SORCS2 IFI27L2 MAST1 CPNE4 SPRYD4 BPTF ODAD1 KIAA0040 LCN10 NHLRC1 TRIM14 MYC ZNF354A MARCHF2 ASB8 SLC9A4 RINT1 PRIMPOL PGAM1
PLPP6 STAG2 DYNC1LI2 OR2AE1 SRF HAX1 MED20 HECW2 F3 NUDCD2 ST3GAL5 TMCO1 SLC25A15 RAB21 EID2B GBX1 ACOT13 RNF214 ALKBH2 ANTXR1 UBE2A R3HCC1 ARL2BP ROR1 PPME1
PRDX5 UBR7 HSPH1 WFDC10A RELT ANKRD52 ZNF573 TUG1 EXD1 GLB1L3 KIF20B CNNM3 UBR2 CEP85 PLCB2 ARPP19 PDXK PIGF COX7B KCTD8 PRKCG CCDC87 FBXO42 ABCA15P DEF6
SLC25A44 TIMM8B SERINC3 IPO9 DPP8 DNAJC11 PHTF2 TUBGCP5 LXN POLR2J3 ETFDH MMAA CCDC7 GRIN3B TDRD7 VIRMA TMEM221 ZNF761 PARK7 TRAPPC8 C1RL ERMP1 ZNF554 RRAGA MYO1D
MAP3K10 TMC5 BOD1L1 EIF1B-AS1 DNMBP SNORD111B HAUS6 TIPARP U2AF1 PCDHGC3 MIS18BP1 VEZT HTR1E FAM133B CCZ1B FAM47E-STBD1 CLGN TOR2A HCN3 FGF9 WDR38 ATP6V0D1 SNX11 FUCA1 MIR3648-1
TNR ZNF34 NAAA ARL2 TMEM106C CPE ZNF674 IPO13 USP4 AHCYL1 RNF224 HOXB5 PRRC2C WIF1 FGD6 RBM17 CREB3L4 USP47 CPSF1 SNORD55 CXCR1 CENPS-CORT KAT5 SLC25A19 KCTD18
UBE2O CLIC4 KIF22 SCAP SNX19 PTPRM RBM19 ZNF559 BBS12 MACROH2A2 MELTF-AS1 SEMA5B UQCRC1 KCTD12 GFER SELENOM GYS1 POLR1F GGACT PUS7L MAPK1IP1L ITGA10 TIPRL SNHG11 CCDC142
RBM10 ADCY1 SETD1A GRK2 NDUFB11 SELL ABI1 PPP2CB ALAD APBA3 ALPL MIR4645 SNX17 ESS2 CALHM5 KCTD19 KNL1 MILIP CD8A SORL1 SLC35B2 KRTCAP2 DROSHA SNAR-I INTS1
SLC9A5 NFKBIA LY6K MELTF CGRRF1 IRAK4 MRPL39 GLMN ZBTB39 RAB14 ABCA3 CAMTA2 PSMC4 CXCL2 FHIP2A GHITM GDE1 PPARG SLC14A2 MOGS NFKBIL1 UTP3 S1PR4 YLPM1 TMEM238
RAB1A ASF1A IFFO1 SNHG20 CCDC163 TPH2 ZNF268 PCDHGA10 GFM1 TAFA2 API5 CMPK1 TMEM143 EHD1 SUFU LRRTM3 KDM3B RPL36A-HNRNPH2 EPRS1 ECHDC2 ANKRD10 WDR70 RSF1 MAP2K1 ELMO1
CASP3 SUPT3H PALM3 NXPH3 DAGLA ACTL8 FAM50B NTRK2 IER2 SLC39A1 LIN9 TSEN2 CDCA8 ABR PCDHGA4 NEURL3 UTP25 GAPVD1 TMOD4 MYSM1 COX15 COQ2 PRKAB2 CREG2 HBEGF
ARF4 TMED3 HERC6 RND1 SCARA5 ATF7IP EIF5B MLNR DHX34 SYS1 NDUFB3 P4HTM CTPS1 PLK2 THAP8 RMDN1 PCDHGA9 RNASE8 TYSND1 IFT46 TPRA1 NMB MAP4K4 ATAD2B USH1G
TMED5 ZFP36L1 KHDC1 SNRK ALDH5A1 GPATCH2 PCCB EI24 EARS2 PAXBP1 DOC2GP RWDD3 CT45A1 TAF1C NOTUM RBFA CADM1 PPIF HM13 CIB2 YDJC ATP5ME CCZ1 MIR2277 ZNF592
CD274 ZNF23 MANSC1 ACBD6 CNNM4 AARS2 MTDH PSMB7 TNFAIP3 PRSS30P SLC9A1 THOC5 CEP57L1 POLR2J4 H2AC25 NSMCE4A NRP1 DHRS13 NFS1 HSD17B11 SPEF2 FYTTD1 CCDC63 OAF MIPEP
LBX2 MUS81 SOCS2 SEC14L1 FIBCD1 PCP4 SIPA1 MARCHF5 RPL23AP82 GALNT4 TM2D3 PREP KDELR1 KCNH4 KCNJ6 EFHD1 EEF2K ZNF611 SAAL1 RETREG3 ZBTB45 CDK17 GSTA4 ELOVL2 DYNC2I1
STAG1 LAMTOR1 METTL2A CELF5 ZNHIT1 RHOT2 DUSP12 SNORA17A TCHP MIR3939 DOCK8 PKNOX2 PIP5K1C MED12L NT5DC1 SLC43A1 PCBP2 HINT1 RAD52 TWSG1 APBB2 NMUR1 SMARCC2 ADAMTSL5 SLC25A48
PTPRE SUGT1 LEO1 ZBTB33 TRA2B ZCCHC17 LRRC4C DMAC2 PSTPIP2 TMEM255B LRRC58 TMEM170A PCDHB17P ZC3H7A KIZ SLCO4C1 KIFBP RPL38 ADAMTS7 IZUMO4 PPP6C RCAN2 PAG1 AGAP2 UBE2Q2P1
SLC61A1 IFI6 DCTPP1 HOXC10 TPST1 RPS19 FLRT3 SFI1 RTN4R ADAP1 RBM48 DENND4B APOO MRPL17 ADAMTS17 RRP1 SVIL EAF1 MIF SPIN1 TEF BOLL ATXN3 NUDT3 SPOCD1
RGS6 PCDHB10 PPARD SEC24B ZNF702P RHOT1 SLC20A1 KAT2B TDP2 PIERCE2 YME1L1 NRTN KCNIP2 EPHA1 SNORD115-47 VPS13C ERP29 FLT3LG PXYLP1 MALL TREX1 BICDL3P UBA6-DT SYS1-DBNDD2 MAP6D1
BPGM HSPA2 MIR663A CCDC144CP AP4E1 OR2L13 ZNF140 PBLD MDM2 HIF1AN SNAR-G1 THAP2 ZNF180 CAPN1 ATP8B3 B4GALNT1 METTL2B OSGEPL1 LUC7L2 OMA1 E2F1 ITPK1 ADPRS UBE3D ASF1B
CMTM4 ENDOG TSFM ZNF691 CCND1 GALNT14 MARS1 MAP3K20 ATP7A DPH7 SLC25A51 UTP23 COMMD2 QRFP MAN2A2 HADHA SSBP1 VPS13A HPCAL1 TRIM41 FBXL13 EID2 DEK MIR22 MOB3A
FAM162A HS3ST1 RBM39 YTHDF2 PCDHGA3 PINK1 PIGO HOXA5 COQ10B RPL15 NDUFA6 RFESD RABAC1 ZNF548 LAMTOR5 HMGCR ARHGAP42 NUDCD3 PDSS2 KIF21A SLC25A22 P2RY2 GCHFR TMEM18 POFUT3
SIRT5 MIR4729 APOL2 RBPJ FBXO4 PCDHGB1 NR4A3 PSMD9 PPP4C CASP7 MARCHF7 PCDHB18P PIR CRKL RASGEF1C NUP43 IGBP1 EHD4 SRP9 RGMB BMP1 DTD1 MCM10 DTWD2 NDUFAB1
FAM234A KCNJ11 RAB32 TUBGCP4 RADIL SIRT4 SAE1 NOL7 ANKRD6 SPG11 AANAT LINC00254 SCO2 NR2C1 CASP10 PIGH ITM2B TDG RAB8A GRAMD1C SULF2 HSBP1L1 MIR4777 DNLZ GDF15
ARHGAP22 FAM66D EP400 SLC30A9 PRKCH STYK1 RALGAPB CTDSPL2 UBFD1 FAM76A RPL18A ALKBH4 TPTE2P6 LMO1 ZC3H10 CLUL1 RSL24D1 RARS1 VPS36 SAT1 STIP1 GPBAR1 TIMCC CHD9 RFFL
VPS18 FGFR4 INO80D ARL2-SNX15 SLC25A5-AS1 HLCS CORO1C GULP1 OCRL NME1 SLC37A4 ZNF70 MECR MS4A15 LINC00466 PARP3 ATXN7L1 ZNF746 TTYH1 NAPB DGKA GDF6 CEBPA AXIN1 NCBP2
MOB1A CCDC83 RBM24 AMDHD1 BOLA3 TLCD1 SECISBP2L ARHGEF16 CHMP5 RPS26 XPNPEP3 SRGAP3 TMEM44 NR2F1-AS1 PLEKHJ1 CRIPT NOMO1 PON3 CETN4P ATN1 RND3 ZNF593 RNF146 FAM89B DEFB123
EIF4EBP3 SH3RF1 ARMC10 SGTA WDR41 SGCZ JAK2 CEP120 CREM CELF1 ILF2 MIEN1 FDXACB1 DEF8 PAN2 SLC25A37 PSMD8 CAD MAPK14 ANKRD20A2P RFK REEP5 NOXA1 LPAR1 TONSL
LRWD1 ZNF638 RMRP CNEP1R1 GUCY2EP BCO2 ZNF786 ZC3H12D TMEM131L LINC00482 AKAP8L ZNF212 HSD3B7 BMF PPM1F PRDX3 RHOC NUS1 MMACHC CHAC2 TMEM179B RPL5 LAMA3 DECR1 TSC2
TIPARP-AS1 NAA20 XPR1 KRI1 HADHB ZNF398 DCTN1 TOMM22 DPY19L1 GSTP1 UBASH3B ABCA17P EHD3 STX10 CCDC6 CRBN IBA57 PCDHB11 CIAO3 PRPF40B INSYN2B PAFAH2 BAZ2A MAP7 EXD3
QSER1 KRT20 EHD2 HDAC2 GTSE1 ZNF425 RPLP0 GOSR1 DYNLT5 ADCK5 SDHD CEP104 SDC1 MET STK4 NXF1 RAVER2 UBTD2 AGBL3 RBM45 ACOT11 PDRG1 NAA80 ANKRD13D MREG
TPGS2 SF3A3 RIOK1 POP1 HYCC1 HEBP2 TP53BP2 MICAL1 HNRNPUL1 ALG10B PRAME MIR143 POLR2H LZIC ZDHHC5 AP4B1 CERCAM NIPAL3 FBXO6 FANCI SMARCD1 DFFB GALK2 TMEM219 NMT2
NBN PTGS2 DENND6B PLEKHG2 UBXN2B LIX1 PGBD2 NSG2 LIMK2 CSDE1 SNRPE RNF39 USP15 NPY1R GTPBP10 OTUD3 ANKRD18DP ABLIM3 MKNK2 GNPTAB CSPP1 ULK3 TXNRD1 CBLL1 TLE3
HMGN2 KITLG PIK3IP1 PLXNB3 MARS2 TLR6 SLC29A3 HSF2 RABGGTA CFAP58 GRPR ADSS2 ADGRG3 BCL2L1 GAMT NCOA3 KIAA1328 SARAF ARAP2 IL6R CTR9 TBPL1 RPL36A HECTD2 GRIK4
CAMLG ZNF783 GJC3 HTR7 CHRNA7 LMTK2 LAMC1 CALB2 ACKR3 NECAP2 FXN ZNF568 CYB5R4 MIR4323 ATP6V1D MAT2A ITM2C NOM1 NDUFV1 MIF4GD PDE4A METTL6 TBC1D20 SNAPC5 POLR2D
COL8A2 TEN1 TNFRSF10A PFDN4 SUGT1P3 SLC16A14 NDUFB7 RNF150 SLC36A1 VPS37D CENPS SNX10 TCERG1 MIR1915 TMEM208 SCO1 EOMES TM7SF3 FSD1L OCIAD2 POLR3B SH3BGRL3 TRAF6 PHAX ANAPC2
VCF2 RAI1 EIF2B4 MRPL53 EPM2A GNAS BTC FBXO43 TRAPPC12 GCLM EXTL3 METTL5 MAPT GDPD2 FRG1 EP300 B4GALT3 ABCC10 NME1-NME2 MIR3185 RUBCN MYCBPAP RAB12 SNRPD1 DRC2
ZNF337 ANKRD46 TMEM116 INPP5D OXTR IRAG1-AS1 MLEC VPS4A NCK1 PHLDA1 DPP9 PYGO2 TOMM7 HDDC3 MYLIP THUMPD1 ZSCAN12 PM20D2 SEMA3G IQGAP2 CDK5RAP3 MDC1 SLC27A2 AAAS BAK1
ACP2 LRRC20 TLL2 COG8 ZNF585B DDX47 SRRM3 OS9 SCAI EIF1B ARMC5 PPP1R3C HAPLN2 FAM171A2 TADA1 CT62 SYNM TBL2 GLIPR1L1 RPS3A SPECC1L ROM1 COIL CRLF3 ACTL10
SFR1 CLDN1 REV1 BTBD17 RPIA GMFB DET1 PLSCR3 STEAP1 TRPC4AP PKN3 TMEM63A PSMC5 UBQLN4 TCTN3 RAB2B CATSPERG VDR F5 MTERF1 ZNF765 DECR2 UNC50 LRRC59 ERMN
SACK1D PRKAG1 RNF43 CCDC90B LPGAT1 TBX3 CHST11 CCDC88A ATM MRGPRF MAP3K5 ZNF551 GEMIN4 ZNF594 RNLS HIBCH ZC4H2 ZFP64 FAM66C FASN IVNS1ABP NUDT17 DIP2B RUFY4 GATAD1
SLC46A3 SYCP2L IER3 NIP7 N4BP2L2 SNX13 MZT2A TFAM RIDA COMTD1 TMEM232 MTMR6 PPIL6 CCDC144BP WRNIP1 RPS20 NOP10 OLFML2A SCN3A RPL11 TGFA RPL36 SCAF11 IL12A MAP2
MORF4L2 ELMOD2 UBA6 EMC9 COCH TMC7 HYCC2 U2AF2 AMFR TEN1-CDK3 MIR23A CLEC5A CDCA7L PRPH FAM66B GATA6 SMPD2 DIAPH2 RAB11A HSD17B6 MDP1 NLE1 PPP1CA SLC30A5 TMT1B
UBE2L6 SLC19A2 SRXN1 CES3 BDH2 PKIG RPAP2 ASNSD1 CCDC59 PPIH MIR4686 EIF4E2 TBX6 MAPK8IP3 H3C11 MTMR9 MBD1 PCDHB5 ENOX1 PRPF18 TPD52L1 MIR100HG RBPJL NIPSNAP2 AQR
RRS1 USP2 CUL5 INPP5E SLC25A45 RCOR3 TOLLIP ZNF266 PROC GMPS MED4 TUBBP5 PSD3 PPT1 ETS2 DCAF17 SH3GLB1 SPATS2 GAA SMTNL2 ZNF502 DDX18 PRPF6 ZDHHC18 MAP3K6
FAF2 IFT38 CCPG1 FNTB ZFC3H1 FGF8 AGFG1 RAB3IP TPR CDC42SE1 ATMIN POLA2 RUFY2 ZBTB11 TMEM192 SRSF10 ALG13 ZC3H7B PRSS50 POU2F1 RNF216P1 EDN2 FXR1 LMBR1L PABIR1
CATSPERD GUSBP4 TUFM ST13 MAP4K5 PTPRU ZNF767P ENOSF1 TAMM41 ABCB8 TRAPPC3 KLHL6 ZNF589 BICRA STXBP3 PLPPR4 SYCE3 PTPN18 ZNF282 KCNT1 CFAP251 FIBP LSM4 DUSP11 DBIL5P
TIGD1 TBX21 MIR152 KANK1 STOML1 DAB2 SERPINE1 JADE1 LTK ACCS ZEB2 PAK6 CYBRD1 OSBPL7 COL6A4P1 VTA1 CEMIP2 RBM15B RPS15 UBE2G1 ZNF829 POLR3E TRAPPC5 PCDH15 WSCD2
PXN TPPP3 TBC1D9B CDS2 FSD2 SVIP DYNLL1 PPP1R14A LMNB2 LIN7B PPP4R3B CISD3 ELP1 CD14 PCDHA8 FCHO2 RPGRIP1L BCRP2 ALG5 RNF144A NEK5 L2HGDH BCAS4 FBXL9P CCNL2
TTC13 MMP10 FITM2 STEAP1B POLM SCN2A DNM1 CCR1 TMEM134 NTHL1 ZNF559-ZNF177 PDZD9 HYAL3 AQP3 TGM2 SPRY4 HACL1 AP3M2 ZNF843 KDM1A PGAP3 MRPS2 BYSL TUBG1 FOXA3
TCAM1P SNRNP40 EIF2S1 NOL11 TMBIM1 FABP5 TTC31 REPS1 NOB1 HPCA RILPL1 B3GLCT SIDT1 TAF12 SPTB IL10RA ANXA2P2 LINC00240 MIR130A ANKRD63 RPL27 COMMD8 GPR156 TTLL4 PPFIBP1
SMCP GBA1 ZNF555 RP9P ZNF772 NDST3 C2CD3 CEBPB RERG ERBB2 RAP1GAP2 SRSF3 LSM11 HCG25 ZNF620 ARPC3 NLRX1 GINS4 MIR449C MRPS33 TALDO1 RAPGEF3 PPP1R42 UTP6 ALCAM
SLC25A38 BAX POLR3A SGF29 RHEBL1 PAIP2 ZNF280C HS1BP3 SNHG7 IMP4 GLTP LRRC42 ZDHHC6 TGFB1 RALGAPA1 COG3 PMPCB WRAP73 ATG16L2 FAM3C IRAK2 GOT2 CIRSR EPB41L4A-AS1 POLR2C
IL1RAP SGPL1 COQ10A EXOG ABCA2 MPPED2 ASB6 PCDHGB3 MED17 BAG1 HSPA4L PABPC4 GPX8 ABCE1 PAIP1 RAB6A SETDB2 ODAD4 MED23 CDC73 AURKAIP1 SPAST LMBRD1 NCKIPSD MAGEB2
SFN MARCHF3 GUSBP1 IFI35 EXOSC6 PARP1 RNU4ATAC ZC3H13 SACK1H HIF1A FRA10AC1 ECE2 ZNF627 PTGER1 DIRC3 GGT7 GPAT4 STAU2 CBR4 GREB1L FAM199X MAPKBP1 DAPK3 TLR10 STAM2
C1R WIPF2 GPER1 PRELID1 EDN1 QDPR ZNF25 XKR8 NOC3L ZNF219 WDR19 BATF2 HAUS7 ABCD2 BIK ANKRD2 NEDD4L SRSF9 TOMM40L PRKAA1 CDC42BPG METAP1D ZNF585A ANKS6 ELL3
PDE5A MAML2 FBXO34 MINDY2 THOC2 RGS9 ALOXE3 CLTB PAK1 GPRC5A PSMC3IP HCG11 C1QBP LRRC36 CSF2RB NEDD4 CCDC127 PIP5K1B XTBD1 KCNH1 GPR3 MRPL34 SEPTIN2 RPP40 TCN1
CCBE1 PDGFRL ALG3 AZI2 PLCB3 SYNRG PPIL3 GSS MEGF8 BOLA3-DT RPL10A KIFAP3 CLCF1 RNF216 USP51 BBS5 MACC1 ZIK1 TTC5 VTI1A RP9 B3GALT4 MLF2 GLIPR1L2 SRRT
HMGB3P1 FAM32A TLR1 NDUFAF4 IFIH1 EIF3F PCDHGB2 HOOK2 ANKRD20A3P ROR2 ITGB3 ABCD4 DENR HINT3 H6PD SCNN1G CLPB VPS8 WDR62 DDX46 TMBIM6 ZNF256 MRPL38 MLLT11 SPOCK1
ASXL2 MIR1322 FDX1

Experiment (factor, cell type, genome): CTCF HL60 HG19
